SG in ventrolateral prefrontal cortex
Homo sapiens, Harmonizome dataset Allen Brain Atlas Prenatal Human Brain Tissue Gene Expression Profiles

Set type: tissue
Association: gene-tissue associations by differential expression of gene across tissues
Measurement: gene expression by microarray

High expression (1641):
TPRG1 GPATCH2L JMJD7 IGDCC4 CLLU1 ATP8B2 PTGER1 SKOR1 ZBTB45 LURAP1 NKX2-1 GK2 CLUHP3 LOC256374 ZNF500 LY6G5B FRG2 CDC42BPB CCDC57 ITGA10 RHOT2 CCDC127 MS4A1 FLJ33534 TAFAZZIN
BSN PCDHB12 SPATA9 VPS37A FNBP1 RABGAP1 FAM20B YTHDF1 LOC100128979 UBE2Q2P1 LNPEP CBY2 SRRM4 INO80 NAPB VTI1A PLA2G2E LOC388242 TSPYL6 HERC2P2 ATF6B LAS1L LOC100132005 AGAP11 ANKS3
HNRNPA3 IPO9 ZNF433 MYBPHL PI4KAP2 CENATAC HMGXB3 SFI1 ZNF764 BSDC1 CAPN9 ASH1L RP9 PLA2G2C MTCP1 PBX2 MEX3A CICP26 FRMD5 ZBTB39 GLE1 CIRBP DVL2 LAT ZGLP1
RNF170 NPIPB15 NUMA1 LOC729652 PILRB MIR124-1HG PDE4DIP SLC25A34 ZC3H7B ZNF354C SNORA70 TRIP11 EZH1 PRAM1 USP7 AMY2A PER2 TMCO6 PRKACG ZNF665 SELENOO KIAA0319L LSP1 PTCHD4 GON4L
TSLIG3B CORO2B OR8U3 C1orf174 LINC02909 RHBDD1 NSD3 LOC414300 SLC2A7 JPH4 SYCP3 RHOBTB2 FLJ45513 PHF20 PMM2 KRTAP21-2 PIN4P1 RSPRY1 H2BW2 DGCR8 CDH16 HEMK1 OFD1 XAGE3 LOC220729
ZNF555 LOC100289230 LASP1 USP4 FOXK1 ARIH2 NPL ZNF44 PIK3C2B SLC9A3 GLCE LRRFIP1 MEG3 AUTS2 LOC645195 NXPH2 TAAR8 GALE CSMD3 DNASE1L1 ANKRD23 PSG11 CLCN6 RPH3A NPRL2
RDH5 ATXN2L CSAD DNAJC5B SMYD4 RPS27A TMEM81 LOC202181 CRELD1 AMY1B LYSMD1 LGR5 RPS19 ACKR3 STH FMR1NB GSDMB DCP1A IRF2BPL POLE3 PCDHB2 GGA1 LOC338620 CBX1 PCDHGA2
MLKL CC2D1B SLCO6A1 SBNO2 SERPINB3 KLK8 TMPRSS4 POLR3B BRICD5 NME6 PIK3R2 VPS9D1 RPP38 RPRD1B HDHD3 ZNF300P1 LOC730183 ZMYM6 CAPN15 OR11H1 MAMDC4 ZBTB17 CLASRP HERPUD2 AFTPH
SH2D6 MICAL1 FPGS ZFP69B GPATCH8 TRIM52 MMP13 ZNF585A SUPT7L DIS3 UCP3 SLC25A29 TBC1D27P CDK12 ANGEL1 AMER2 SF1 NKRF MCM3AP EMSY MAD1L1 ZKSCAN7 ADAM8 PIDD1 JRK
MAU2 COQ9 ZNF618 FGD3 CRACD OR8D2 SNHG7 NFRKB ZBTB43 TCF20 BAZ2A NELFCD CARNMT1 LINC01548 C1orf35 SMG1P1 SLC1A2 YLPM1 HEXD ZNF14 ERRFI1 DDX11L5 ZNF200 ALAD FRAT2
SP100 EPC1 MAK16 PARP16 TLK2 ZNF835 ZNF3 SLC45A3 LINC00242 ATP5MC2 KIRREL3 TBC1D3F ASB11 INE1 METTL24 SEPTIN4 FBXW4P1 EMC3-AS1 ACKR1 PTK2 ZDHHC5 DSCAML1 ZKSCAN1 LOC100287590 CCDC174
PSMB4 HNRNPL TMEM95 NINL VHL PRDM2 MTG2 STAG3L2 EDC3 TRAPPC9 LINC00470 TEAD4 PRRG2 MAPKAPK2 SUPT5H ZNF763 SALL4 PPIEL ZNF454 TNFRSF6B HDGFL2 PLEKHG7 RUFY2 GRPEL1 HGFAC
DCAF16 NPIPB4 BEND5 PPIAL4A PDLIM7 CD3G PTMA ZNF492 PIK3AP1 XPO4 RASAL2 BMS1P20 PLGLB1 SH2B2 COX19 MICALL1 CALHM5 UTP20 ZNF76 MGC27345 HIP1 ARL4C SERPINB4 DMTF1 D2HGDH
STAP1 PHAF1 SLC6A10P LOC100132062 DIS3L2 ZNF426 AMMECR1L LRCOL1 RPAP1 POGZ COL7A1 ELOA LPCAT1 SYT16 LINC00921 MED9 DUS4L TRIP4 PFKFB1 DCP1B FAAP24 ZNF767P LOC100294391 MAP3K3 TMEM259
TTC17 TNFRSF11A LTB4R EXOC3 FBXW4 LOC100288367 KRTAP19-6 PRO2012 ASXL3 CATSPER2 DNMT3B DCAF1 ATXN7L2 GEMIN5 SCGB1D1 PCBP1-AS1 MYH7B CYP3A7 MYO1H TIPARP CCDC154 ZNF350 URGCP INTS3 MTERF4
RBM14 TSPEAR ARID3A ZNF319 HSD17B1 C2orf68 ZNF251 ATG4D LOC653513 FLRT1 ACVR2B APLP1 RBM8A PCDHB8 SETD5 TXNL4B C19orf18 FAM193B RTTN PIGW MRPS5 LINC02076 TRIM42 SERPINB13 ZNF260
JMJD7-PLA2G4B ITIH4 GUSBP3 BRINP2 LOC150776 RICTOR FAM135B CNBD2 PROSER1 ZNF692 ASAP1-IT1 HES2 EXOSC10 ANKK1 GAPVD1 OBSCN-AS1 PKD1L2 KRTAP4-8 GABPB1-AS1 KRIT1 TRERF1 MS4A13 ZNF836 PXDNL ERBB4
CYP3A5 PIGL CYP3A4 RBBP4P1 SETBP1 SMG1 SLC7A9 RSL1D1 LINC02912 BMERB1 RSAD1 TTC21A METTL22 VSTM5 DAPK1 COASY EXT2 RAB5C LRRC8A EML5 LATS1 SMARCD1 IGLL3P PRPF8 RIPOR2
RTP5 NFYC GLA JARID2 DCHS1 EIF2AK4 FGF9 AIM2 MYO9B MAML1 GMEB2 VASH1 AMIGO3 SH2D2A DOCK7 PILRA KCNJ1 ECSIT CRYGS PVR PRR14L FARP2 SLC25A28 SEMA6A SPATA16
RBBP6 FRAT1 CHRNA10 ZSCAN25 FAHD1 SLC22A15 SPECC1L TET3 DSTYK ASB14 RELN CD70 ZNF91 SPAG11B PGF FAM193A NCOA3 PIAS2 SPANXN5 SMG6 DBT ZBTB37 USP42 NANOG HOXA7
ZKSCAN8 BAHCC1 SNAPC4 TPT1-AS1 TOE1 PPIL2 ZNF562 SFSWAP ALDH8A1 IGLL1 CTC1 PHF21A LOC442572 ZC3H11D ITGA11 MIR155HG KCNS3 VDAC2 ZNF681 ORMDL1 FBXL19-AS1 SH3GL1 WDR90 RGPD1 C20orf96
ZNF430 LOC283701 GOLGA6L1 CLNK ZNF740 CFAP44 AGAP4 RPP25 GOLGA2 ZNF585B LOC100132705 ZDHHC18 FBXO38 AKAP17A SUPT6H ZNF733P FMNL3 STX1B SNX29P2 NBEAL2 LOC730110 TSPEAR-AS2 RUSF1 SMG1P7 SCGB1D2
USP27X RNF151 MAFB NLRP4 EXOC7 WASH3P KHDRBS1 RBM28 RNF180 RRN3P2 FAR1 ALMS1P1 ERVW-1 MAF LINC01341 MAVS SMA4 GMEB1 DELEC1 ZNF8 H3-3A RNGTT LGALS12 DDX17 LOC441124
DDX4 IL32 STK35 KLRK1 RPL11 CSNK2A1 MRPS17 CRTC3 PSCA SUPV3L1 ARL2BP PXDN ZNF107 RANBP10 DNAJC8 ZNF678 MRI1 CD226 ATG2A ELK4 LY6K GIGYF2 PHF8 IFFO1 ZC3H8
RBM4B CELF1 MBOAT4 KIF13A HNRNPU JMJD6 SFN WFIKKN2 BAIAP2L1 PTPRJ CT47A3 LOC154761 ELP1 CPSF7 ALDH18A1 WFIKKN1 MYCBP2 NR2F2-AS1 DIO2 MYH4 TTC19 PRAC1 BANP LOC729839 SCP2D1-AS1
PDCD4-AS1 SLFN13 LOC100132240 TAS2R9 TUBGCP6 CTRL P3H1 ZNF536 POM121L9P YJU2B SUN1 PXDC1 BOLL TRPV1 ZNF33A LRP5L PCDHB3 ADH4 TTC16 ZNF512 ZNF652 USP17L25 GOLGA8J ZNF501 RBM10
COL17A1 IGDCC3 GNAO1-AS1 FOXN3 TAF3 PIP5K1A ATAT1 LOC440461 FANCA FHIP2A THRAP3 MTURN CAPN6 MTSS1 LIN37 CLPP DNAJB7 CNOT2 LOC100131510 GPR75 NKTR CADM3 TMEM255B BTBD7 MTRFR
KDM5A ZNF337 ZNF766 GDPD3 WDR33 GZMH PAN2 HHATL GLDC PMFBP1 CYP21A2 SLC25A44 BRAF PRKCZ PIK3CG OSBPL5 KANSL1 PLXNC1 LRRC66 LOC642929 RYR1 CCDC142 ZNF675 WNT2 WDR91
GADD45B RPUSD2 DHX8 GOLGA3 TRIM71 AMIGO2 SORBS1 DNAJC22 OGA SIN3B SFXN2 RSKR HSPBAP1 MAGI2 PSMB7 NOBOX NAA25 NCBP3 LYPD4 LRRC55 FGD5 KIF7 SCNM1 TBX6 CYP26C1
GOLGA2P3Y FAM110B ANP32A ATP1A1-AS1 NTN4 ZNF281 CCNT1 NOM1 NYAP1 FEM1A GSR POGK PCDHGA7 PHACTR4 KRTAP19-2 NSFP1 ZNF75A LRRTM2 GNL3L BRD10 LRFN1 KCNJ3 NPTXR ITFG2 PUS3
DET1 IREB2 CLK3 STATH MMP21 GTF2H1 PRDM4 LINC01000 SSR4P1 ZXDC AFF1 DNAJB8 EMX2OS LOC730268 RGS12 GRIA1 B3GAT1-DT CEMIP2 STX16 TMEM11 LOC646670 SMIM10 MIAT SDHA SLC5A3
CHD3 NHLRC3 FBF1 HTR3B CYGB MAN1A2 CRCT1 KCTD9 SULT1A3 RBBP9 TOR1AIP2 MMP25 ACSF3 PCDHA9 KLHL9 GABRA6 ZNF85 ANP32CP AKNAD1 GOLGA2P5 LAD1 WFDC8 SIPA1L2 ZNF688 RUSC1
PRPF3 ZNF843 LRRC71 EEF1A1P9 VAV2 MAS1 CD200R1 TSC2 ZDHHC11 HCG18 OR2A20P GNMT GPR15LG ZNF587 KNOP1 LINC01521 UBE2O PPCDC LBH WFDC3 BDP1 AKR1D1 DCX ZNF398 MOB3A
FOXRED1 STIMATE APC2 ST6GALNAC2 HIRIP3 FLJ11292 ATAD3B FER1L4 TSR1 BPI ZSWIM1 ARHGEF35 STAT2 MBD3 NPIPA5 LINC02249 ECD MRS2 ADCY6 SPEN-AS1 TMEM33 SMAD6 ZSWIM4 LOC729915 SIGLEC7
MAN2A2 EPM2AIP1 ASPN RAI14 TCF4 P3H3 ENGASE PXK PEX14 PAXBP1 ZSCAN29 ZFYVE1 ZNF212 LINC01547 ADARB1 LOC100128816 CPM TMEM260 PDCD7 PFKFB4 STEAP3 MTX3 NOXRED1 LINC01587 ZFP91
RPTOR TMEM44 KIAA1210 UBN1 BUD13 PPP1R10 UCN VGLL4 RBM27 PCF11 COL11A2 ANKRD36C BEND3 ZNF335 LINC01098 GPR161 PGPEP1L TMEM105 TUG1 ITGB7 ADAM12 CPED1 FAM151A NUDT16 CES3
DUSP1 APOL3 LUC7L CYLC1 CXCR4 PCDHGA12 CEP95 TOMM22 TNS2 GOLGA6L5P LRRC52 TBC1D2 HDAC7 BTNL2 TMEM41A OR2T34 TRIM17 ATP13A1 SEMA3B SIN3A GFPT2 TRIM50 RBPMS DEFA3 GPR137C
DNAJC30 CERK RILPL1 RPAIN POU2AF1 SLC71A3P H2BC8 SNTB2 KDM4A NVL CCDC39 MTR INSC ST6GALNAC3 EFCAB5 WDFY3 DEFB1 MINDY1 SSH1 MORC2-AS1 FOXD4 ZEB2 CYLC2 TLX1 MFAP3
TAF4 PITPNB ZNF513 SAPCD1 OR12D3 NGF ZNF785 SMARCB1 AKAP9 KLHL20 NR2C1 LHX6 PRSS55 INO80D HYAL2 POLR3A UNC79 APRG1 CEP131 ZNF598 ALG10B SDK1 SLC2A3P1 TRMT1 ITPKC
RPL6 C14orf93 TRIM41 TAF7 RNPS1 IL17B RAB11FIP1 NANOGNB ARRDC4 SRCAP ELOVL6 KRI1 RPL18 RNF138 TRMT2A H3-5 PALM ZNF117 MBTPS1 EDRF1 MGC27382 FLYWCH2 NAT16 AP5M1 TRIR
TEPSIN MED23 ENTPD4 CEACAM19 CCDC187 TGFB3 BRD3 TOX4 SDE2 SP9 TSSK6 MTCL3 IRGC CAVIN4 INSR M6PR GCN1 DNAJC18 ZNF550 RBM5 ASTE1 MPHOSPH8 CDK5RAP2 ZCCHC8 UAP1L1
RNF122 GPR183 SHTN1 LOC171391 SIAH3 MROH8 PLEKHH3 CCR6 LRRC37A4P TMEM87A TGFBRAP1 RGPD4 MAGEB4 HMCN1 FKBP15 ERICH4 RALGDS ZNF148 NACAD BFSP2 TLNRD1 LONP1 SLC24A5 CC2D1A POLR1A
MROH1 LOC100132249 CEP164 QTRT2 ST8SIA5 CRIPAK HUS1B PCYT1A ZNF444 GOLGA6L9 YTHDC1 CEACAM1 USP10 AZGP1 NDUFB10 RAB37 USF3 GLYATL3 POM121B H4C8 TEX9 WSB1 BNIPL AFG2B PYM1
TMIGD1 PHF2 BOD1L1 EPS15L1 MAP4K4 OR2K2 KIAA0586 MRPL43 KIF1C THAP3 DNAJC17 TMEM127 ZNF419 FBXL6 CLEC2A ZNF774 ZDHHC7 DICER1 SLC29A4P1 SNRPB2 CNOT6 TRIM33 ZNF446 CLASP1 CTNND1
NIBAN1 NPIPB5 FAM222B GZMA ULK1 NPIPB8 SETX KHDC3L LOC283788 TAS2R30 MARCHF9 ESRRA DYRK1B ZNF641 ZNF841 ZBED10P MTF2 SETD6 TRIM39 SORCS3 LOC441454 MAP1LC3C PACSIN2 TENT4A HERPUD1
ELAPOR2 MGAT4D EPG5 TAS2R10 TRABD2B GPR135 PAFAH1B1 SETD4 PRPH TMPRSS7 LOC100129616 DMRTC2 MARCO C7 TPO GVINP1 NME8 FGFBP2 TXNDC16 CCDC183 SPATA45 CFB ZNF493 SUGT1P4-STRA6LP-CCDC180 FOXC2
FLJ42627 AKR7A2P1 NRG2 TRIO ATF3 PIGG ZFC3H1 ZBED3 GTSF1 CHAF1A RXRA ACACA SYMPK SETD2 NPIPA3 CAPN12 AURKC UTY SCLT1 LINS1 GUSBP11 ANKRD26 ANKRD24 RIMKLA FMOD
MYH3 PHF20L1 NCK2 TRIM64B DIAPH1 TTC7A TAF4B CD28 DNAJC5 ZC3H11A ARNT WDCP C5orf22 ACTRT1 RPS25 HSF1 EIF5B SDR16C6P MIRLET7BHG LOC100049716 LRRC8B DPF3 ZZEF1 KCTD5 DDX19B
IL18 PCARE PDGFC OBSCN ITIH2 VCPIP1 TPRX1 GZMK UPF2 DDX6 MAX USP47 NOP58 STK11IP RAB25 BAZ1B ARHGEF18 RP1L1 BMP15 ZNF136 ANKRD50 LOC388692 LOC155060 LUC7L3 CYP2D6
DIDO1 PGR LOC727799 PCDHGA8 PRDM9 MED19 OMD AATF CUEDC1 SPDYE1 HOMER3 ARK2C PTPN14 BTBD9 LTB PPP1R37 RPP14 PPP1R3B TAF15 DGAT1 GCC1 ZBED5 LRRC28 GOLGB1 STX2
KIF5B SUV39H1 CDK13 ACER2 NPAS1 SLC30A4 NCLN GABPB1-IT1 SCN8A SECISBP2 FAF2 EBLN2 C1S SERPINA5 CCDC69 LRRC37A17P SUGP2 GALNT8 MED13L JMY ZBTB16 ZNF609 LRRC4 ULK2 GAK
GOLGA8A TGM5 ZC3H4 HDAC10 C20orf204 FAM25C AGO2 EXO5 GJA3 SLC25A31 BPTF KLHL24 ALKBH8 ILDR1 CCNL2 TEX15 MTMR14 ZNF479 CD151 H1-1 UBE2L3 ZNF777 ADAMTSL1 EIF3K E4F1
IL21R SLC46A1 EXOSC1 ARIH2OS LINC00667 BICRAL WDR48 ZNF512B ZNF71 DDX27 EXOC3-AS1 SPSB4 GPALPP1 NCAM1-AS1 ARHGAP39 FLJ40712 ADD1 INTS6L ZNF623 PTPN21 S100Z STOX2 MKNK2 RECQL4 DNMT3A
COA8 MXI1 ABCA10 SEC63 C22orf31 HERC2P4 ZNF286A RBM6 LAMC3 CENPBD1P NBPF1 LRRN4CL CHTF18 EIF4G2 PSMA7 ZNF7 LYVE1 UNK GOLGA8O TRMT10B PRORSD1P RAB13 CHD1 STK10 THAP4
MTA1 PSMC3IP KLC3 PABPN1 ANP32D STRN POP1 NIPBL CCL14 MRE11 FAM133B H4C12 ZNF300 MYO19 HOXC12 GRIP2 SRGAP1 TARDBP ZNF180 PAMR1 ALPK3 H3C1 SMCO2 SAA1 LOC440311
ABCA12 CACNB4 RRBP1 FGD1 MUSTN1 ZNF962P TCF25 APAF1 FCER1A ZBTB44 ZC3H7A LOC728613 HCG9 TUT4 DAZAP1 RNF113A ZNF490 PRPF19 RLIMP3 ZKSCAN5 UGT2B28 CEP250 FBN3 CLEC10A BAIAP2
FLG2 LILRB5 SNAPC5 USP36 LCA5L UNC13B NCF4 DST PAH ANK1 UTP11 CADM4 IQCF2 SPMIP3 PLEK2 FKBP6 IGSF9 LINC00260 SPG7 RARS2 LOC100133315 MYO7B ZNF697 ARHGAP35 RBFOX2
NYAP2 USPL1 LEF1-AS1 SRGAP3 CDC42BPA GIMAP8 DYNC2I1 SLC26A6 EIF5 FDXACB1 ALG9 ZSCAN21 ZNF704 UCMA SVBP FOXK2 RRN3P1 LINC00670 SERPINC1 SH3PXD2A ESRRB ZNF727 ZNF619 SLC26A10P TMEM272
ZNF264 VWDE ZNF551 LIPH FAM110A PLCG1 RESF1 RNF24 LRP6 NFKBIA SUPT3H RAB5B CD274 WAPL TAS2R5 LOC645181 CEBPE HBZ SLCO5A1 MARCHF6 NOS1AP MRNIP NUPR1 HP1BP3 MIR100HG
A1BG DDX11 ARNT2 VCX3A HSCB LOC100288893 WAC ZNF223 GGA3 YIPF7 KDM8 BRAT1 XPNPEP2 BLTP1 GNGT1 MDM2 HCP5 SAP18 LRRC61 MTMR8 C9orf153 ARL10 LOC400684 DBH OGFOD2
PML CHD6 ILF3-DT RNF216P1 PFAS ADAT1 HDX SAP130 LOC727916 BCAR4 DNAAF10 ZBTB6 PAM DNAAF9 ETV7 LRRC37BP1 E2F4 LOXL2 ALDOB CDK11A CLDN7 RPS6KL1 SUPT16H NPLOC4 RAB17
KDM3B KERA KPNA6 ZNF22-AS1 ANGPT2 ZNF234 GSTCD RC3H2 PHRF1 ZNF556 MED16 KRT83 LINC00917 ZBTB34 TOP3B PAFAH1B3 CSNK2A3 ADORA3 SNHG17 GSK3B PRH1 SLC9A4 NAA16 OBSL1 FBN1
LOC729088 COL3A1 ZNF66 MST1R MAGEE2 CDK11B F5 RCBTB1 REDIC1 SLC35G5 LOC100131294 H4C11 PCAT4 CCDC78 HELZ FSTL4 MUC20 RPL35A RNMT OR8K1 LHFPL4 CFAP68 LOC645166 RNF10 SIKE1
ZBTB8A KCNH7 CCNK QSER1 ZFP14 ABTB2 WFDC13 ELF2 ZC3H10 CDK14 TPTE OR51M1 NFE2 LINC00115 RNF32-DT COL15A1 VPS37D TSPYL4 ATP6V1G1 SUN5 RHD KCNAB2 GGT6 SEMA4A HEXIM1
CD209 SEC61B RPS11 SRPX2 TGFBR3 KATNIP ZNF730 SCGB1D4 ARRDC3 SLC35A4 ZNF626 HBB DCAF13P3 MMEL1 KLF13 ZNF292 GTF2IP1 IL15RA LYST TCAP NOC2L JMJD4 ZDHHC9 PCGF3 NRIP3
LOC441728 PPP1R14B OGN RALGPS2 MYO1B ADAMTS14 CWC15 LOC100132261 PRKD1 TMEM150A PRG2 FRMD8 OR10G9 FAM209B CACNG2 UBE4A
